nuclear type mitochondrial complex I deficiency 8
Rattus norvegicus, Rat Genome Database disease ontology annotations

A nuclear type mitochondrial complex I deficiency that has material basis in homozygous or compound heterozygous mutation in the NDUFS3 gene on chromosome 11p11.2.

Identifier: DOID:0112081
Synonyms: MC1DN8; NDUFS3-RELATED CONDITION
Parent terms: is a autosomal recessive disease; is a nuclear type mitochondrial complex I deficiency
Evidence codes: ISO sequence orthology

Genes annotated directly (1):
- Ndufs3 (NADH:ubiquinone oxidoreductase core subunit S3): ISO from OMIM; ISO from ClinVar PMID:14729820
